Organism: Homo sapiens
Source: IntOGen compendium of mutational cancer drivers

Drivers (30):
- AKT1 (AKT serine/threonine kinase 1): activating, (2% of 416 samples, HARTWIG_WGS_PROSTATE_2023)
- AKT3 (AKT serine/threonine kinase 3): activating, (1% of 416 samples, HARTWIG_WGS_PROSTATE_2023)
- ALK (ALK receptor tyrosine kinase): loss of function, (2% of 416 samples, HARTWIG_WGS_PROSTATE_2023)
- APC (APC regulator of Wnt signaling pathway): loss of function, (5% of 416 samples, HARTWIG_WGS_PROSTATE_2023)
- AR (androgen receptor): activating, (20% of 416 samples, HARTWIG_WGS_PROSTATE_2023)
- ATM (ATM serine/threonine kinase): loss of function, (5% of 416 samples, HARTWIG_WGS_PROSTATE_2023)
- BRAF (B-Raf proto-oncogene, serine/threonine kinase): activating, (2% of 416 samples, HARTWIG_WGS_PROSTATE_2023)
- BRCA2 (BRCA2 DNA repair associated): loss of function, (2% of 416 samples, HARTWIG_WGS_PROSTATE_2023)
- CDK12 (cyclin dependent kinase 12): loss of function, (4% of 416 samples, HARTWIG_WGS_PROSTATE_2023)
- CTNNB1 (catenin beta 1): activating, (5% of 416 samples, HARTWIG_WGS_PROSTATE_2023)
- CYLD (CYLD lysine 63 deubiquitinase): activating, (3% of 416 samples, HARTWIG_WGS_PROSTATE_2023)
- HRAS (HRas proto-oncogene, GTPase): activating, (1% of 416 samples, HARTWIG_WGS_PROSTATE_2023)
- IL6ST (interleukin 6 cytokine family signal transducer): activating, (2% of 416 samples, HARTWIG_WGS_PROSTATE_2023)
- JAK1 (Janus kinase 1): activating, (1% of 416 samples, HARTWIG_WGS_PROSTATE_2023)
- KDM6A (lysine demethylase 6A): loss of function, (2% of 416 samples, HARTWIG_WGS_PROSTATE_2023)
- KMT2C (lysine methyltransferase 2C): loss of function, (6% of 416 samples, HARTWIG_WGS_PROSTATE_2023)
- KMT2D (lysine methyltransferase 2D): loss of function, (8% of 416 samples, HARTWIG_WGS_PROSTATE_2023)
- MED12 (mediator complex subunit 12): activating, (3% of 416 samples, HARTWIG_WGS_PROSTATE_2023)
- MYH11 (myosin heavy chain 11): activating, (3% of 416 samples, HARTWIG_WGS_PROSTATE_2023)
- NCOR1 (nuclear receptor corepressor 1): activating, (2% of 416 samples, HARTWIG_WGS_PROSTATE_2023)
- NRAS (NRAS proto-oncogene, GTPase): activating, (1% of 416 samples, HARTWIG_WGS_PROSTATE_2023)
- PIK3CA (phosphatidylinositol-4,5-bisphosphate 3-kinase catalytic subunit alpha): activating, (2% of 416 samples, HARTWIG_WGS_PROSTATE_2023)
- PRDM1 (PR/SET domain 1): loss of function, (1% of 416 samples, HARTWIG_WGS_PROSTATE_2023)
- PTEN (phosphatase and tensin homolog): loss of function, (3% of 416 samples, HARTWIG_WGS_PROSTATE_2023)
- RB1 (RB transcriptional corepressor 1): loss of function, (5% of 416 samples, HARTWIG_WGS_PROSTATE_2023)
- RNF43 (ring finger protein 43): activating, (1% of 416 samples, HARTWIG_WGS_PROSTATE_2023)
- SMAD4 (SMAD family member 4): activating, (2% of 416 samples, HARTWIG_WGS_PROSTATE_2023)
- SPOP (speckle type BTB/POZ protein): activating, (5% of 416 samples, HARTWIG_WGS_PROSTATE_2023)
- TP53 (tumor protein p53): loss of function, (28% of 416 samples, HARTWIG_WGS_PROSTATE_2023)
- ZMYM3 (zinc finger MYM-type containing 3): loss of function, (3% of 416 samples, HARTWIG_WGS_PROSTATE_2023)

Gene list: Driver genes in PROSTATE
Parent terms: is a Cancer driver genes, all tumour types
